# TERF1 (telomeric repeat binding factor 1)

Organism: Homo sapiens
Source: ChEA3 tissue library, adipose
Content: genes co-expressed with the factor in samples of this tissue

Co-expressed genes (300):
CDC73, ZNF585A, ZNF507, PARP11, ZNF234, STK3, ZNF391, DNAAF10, PM20D2, CCDC90B, BLOC1S5, MANSC1, TMC2, ZNF28, GCNT2, MED23, ZNF721, ZNF432, TRIP11, PDS5B, R3HCC1L, RAD51D, SANBR, RSF1, SLC35D4,
ZNF654, RP11-226E21.4, ZNF8, SOS2, THAP6, SYT2, ANKRD42, CSPG4P12, WFDC11, ZBTB25, WDR35, ICE2, LMBR1, SRRD, MITD1, RBSN, TMEM130, CTSV, SPATA31C1, ZNF14, KCTD6, NSUN4, SUPT16HP1, ZNF551, RINT1,
CAPN7, NR3C2, NLRP12, FZD3, TMEM106B, AHI1, CEP295, GRK4, DUSP28, ZNF813, TLR4, AC004980.7, NFX1, ESYT3, ATP7A, CALM2P2, RFX7, CHD7, DDI2, RWDD2A, SCHIP1, PHF6, RSU1P1, RAG1, TMC1,
DDHD1, VIRMA, TTC13, ANKRD44, DNAJB5P1, SCAF11, ZNF667, TRAPPC8, SNHG33, FAM13B, RP11-490H24.5, ZNF252P, PIK3C2A, C2orf68, COQ7, NPIPA7, KRT8P15, RP11-134E15.2, SPEF2, PHF3, RP11-608O8.2, SHLD2P2, TOX4P1, CRLF3, SCRN3,
GLRX3P2, MOV10L1, USP15, CAMSAP2, CTC-329H14.1, RP11-288G3.3, ZNF606, RP5-837J1.1, ENPP7P9, AC012512.1, LRIG2, VTI1A, ABHD17AP4, GPALPP1, OTOGL, NEU3, RP11-411B6.6, NXF3, DNAJB14, ATF7IP, SUDS3, SAMD8, FAM199X, ZNF542P, PCDH19,
FER, TSSK6, CNTRL, UTP3, ARSK, ZNF708, RP11-889L3.1, UBE2HP1, SPDYE6, SMC5, RBBP4P1, CGAS, TYW5, ZNF660, RP11-212P7.1, ZNF445, AK9, PIBF1, SBNO1, UIMC1, PLA2G12A, CATSPERH, SP6, MAP3K13, TCAP,
TRAPPC2, EPHA1, UTP14C, BSN, RIF1, UBE3A, GOLGA4, ZNF737, ZNF438, MID1, TBC1D20, ATP11B, RALGPS1, STXBP3, TASOR, SCAI, ARHGAP18, ZNF470, DZIP3, SLC30A4, PHAF1, BRD7, BDP1, ARHGEF9, RP11-468E2.2,
SNAPC3, CCDC91, ZFC3H1, ZNF626, FLVCR1, POLK, ZNF674, DIAPH2, ZNF486, VPS41, HELZ, ZNF677, CLK3, SECISBP2L, CEP290, NEK1, TCEANC2, BAZ2B, SHPRH, EYS, PPIP5K2, ZNF324, LTN1, ALG11, MARCHF6,
TRDMT1, MAP7D3, ZFHX4, MIA3, DLG1, MROH8, HERC4, LYRM7, FAM86B3P, GOLGB1, CLPX, GAB1, NCKAP1, TRPC1, ZNF292, PALM2AKAP2, RBMS2, PCNX4, GK5, UBE2Q2P16, PCDHB13, TMEM131, CCDC186, ABI2, YIPF6,
SCAF4, SYNRG, MACO1, TCERG1, ZNF226, CREBRF, PHLPP2, ODF2L, TUT4, FKBP9P1, ZNF791, DISC1, ZNF431, APOOL, YES1, ZNF595, ZNF587, ELK4, NBPF12, RP11-331G2.6, TOGARAM1, NHSL1, VPS54, PCM1, KIF3A,
SENP6, ACSM2B, CCDC30, CST7, SLFN12L, ZNF136, ZNF605, FYTTD1, GOSR1, BCLAF1, LSM5, ZBTB37, THUMPD1, AKAP11, DBT, PHAX, CLCC1, ARHGAP11B, FBXL2, RBMS3, ZNF202, ZMYM5, USF3, CNOT4, UBR3,
PHACTR2, ACADSB, TCAF2, DNAJC10, HDIP1, C17orf75, FIGN, CAPS2, ZNF714, DICER1, NR2C2, RP11-69H7.2, CEP162, ZNF585B, USP33, PLCL2, SMAD2, ZNF845, GPR155, EEA1, CCSER2, CUL3, ZNF91, THAP5, RP11-386I23.1
